Gene group: Diphenol oxidoreductases, oxygen as acceptor (OXRDPO)
Species: Drosophila melanogaster
Database: FlyBase gene groups
Identifier: FBgg0001016
Parent terms: subgroup of Diphenol oxidoreductases (OXRDP)
Child terms with annotated genes: Ascorbate oxidases (ASOX) (1); Phenoloxidases (PO) (4)

Ascorbate oxidases (ASOX) (1):
- Mco1 (Multicopper oxidase 1)

Phenoloxidases (PO) (4):
PPO3 PPO1 PPO2 stw
